Factor: T (brachyury, T-box transcription factor T)
Species: Mus musculus
Database: ChIP-Atlas target genes
Method: ChIP-seq peaks within 1 kb of the transcription start site, averaged over public experiments; at most 1,000 genes are listed

Genes ranked by mean peak score (888):
Mmp21, Pkdcc, Sprr2a3, Msgn1, Oasl1, Asmt, Sprr2a2, Sprr2a1, Avpr1b, Sulf1, Mesp2, Cdk18, Or5c1, Cirop, Tnfaip8, Tmod2, Zfp9, Mug1, Akap10, Cer1, Sspn, Gm5622, Ubqln1, Foxa2, Zfhx4,
Rab8b, Uaca, Nfe2l2, Lsm14b, Ptar1, Dennd2c, Otx2, Rassf5, Spop, Sp5, Ctbp2, Nkiras2, Sdk1, Rps29, Aplnr, Trmt13, Ilrun, Wnt5b, Tle1, Phf19, Sirt4, Eml6, Eef2k, Glo1, Slc7a6,
Fem1al, Zfp608, Phc1, Rara, Suco, Zfp982, Trim75, Naaa, Ascc1, Anapc16, Synpo, Kpna3, Fgg, Gadd45g, Adrm1, Adam28, Lypd11, St8sia3, Pls1, Tmem9, Zcrb1, Pphln1, Gdi2, Isg20, Gm1096,
Ttc33, Ciroz, Camk1g, BC030500, Krtap10-20, Cntfr, Pou2f1, Numb, Agbl5, Dusp6, Sfi1, Tspan12, Foxh1, Elmo2, Mmachc, Ccdc163, Ptprk, Myom1, Slc12a2, Bmx, Fermt1, Atp8b1, Atf7ip2, Spata31e2, Spc24,
Thoc1, Ogt, Vmn2r4, Zfand3, Ice2, Cldn23, Bcar3, Ncoa4, Efna1, Dscc1, Crebzf, Lman2l, Ap1g1, Col19a1, Aqp6, Lhx1, Il10rb, Zeb2, Kctd14, Jmjd1c, Gatad2b, Kmt2a, Fkbp14, Dhcr7, Aldh3a2,
Zfp36l1, Nckap5, Hspa12b, Rell1, Hilpda, Ralgps2, Calcrl, Mrpl1, Aco1, Npm2, Slc9a2, Atxn7, Asb4, Nr1h4, Tas2r117, Lipt2, Erv3, Sox21, Ptgs2, Popdc2, Nr1d1, Ifitm1, Hoatz, Tubb1, Ric1,
Kbtbd3, Aasdhppt, Loxl4, Spink2, Eprs1, Sacm1l, Edrf1, Dand5, Sf3b1, Rev1, Cpsf1, Smad3, Samd3, Cd36, Tnni3k, Aopep, Fam107a, Slc15a5, Mtap, Kansl3, Cfap144, Dffb, Cep104, Or4c1, Frg2f1,
Foxj3, Tnfrsf19, Rnase4, Ang, Percc1, Myh4, Il15ra, Stx16, Cd80, Hibadh, Cenpu, Kcnc1, Mtss2, Matr3, Arhgap12, Dusp19, Pkn2, Drg2, Dpy19l4, Atp11c, Spag16, Sesn2, Dll3, B4galt7, H3c6,
Sdr39u1, Arg1, Fbxl19, Srarp, Ca3, Irx3, Plekhg1, Zfp975, Rbm18, Mrrf, Epn2, Rad54l2, Thpo, Taf5, Sh3bgrl2, Ccdc88a, Pafah2, Ddi1, Atxn2l, Ccdc57, Mex3b, Cltc, Bbs2, Ppt1, Npas4,
Abhd18, Crtc3, Rassf9, Gnb2, Akt2, Sox6, Arid1a, Awat2, Acot7, Phip, Tlr3, Ninj2, Mnt, Zc3h12c, Timp3, Klhdc8a, Mpped2, Ctif, Efnb3, Zfat, Slc35b4, Cxxc4, Commd1, Fdxacb1, Cfap68,
Eps8l1, Vps51, Rprd2, Kif18a, Epor, Btrc, Ddo, Atl3, Fgfr3, Clcn4, Calm1, Tle4, Kifc3, 2010315B03Rik, Zbtb16, Ppil4, H3c11, Stx18, Timm44, Mtf2, Snx10, Pde7a, Nek10, Snx17, Eif2b4,
Ankrd46, Pomc, Kcns1, Clcn2, Stx3, Rgl2, Akirin1, Nbeal1, Msc, Ube2j2, Cd55, Pls3, Parp6, Mrps18c, Helq, Pms2, Nfat5, Aimp2, Ubl3, Klhdc9, Meis3, Depdc7, Acsf3, St6galnac4, Eapp,
Mllt1, Sytl2, Apbb1ip, Nat3, Tmem135, Fzd4, Fam3d, Gria1, Tob2, Gal, Adam11, 2610042L04Rik, Slc9a1, Heatr5b, Gpatch11, Eps15, Epha3, Dapk3, Banp, Rdm1, Khdrbs1, Ints10, Hnrnpf, Herc2, Proca1,
Pla2g4f, Kat6a, Fasl, Klhl23, Rlf, Zcchc3, Trp53rka, 6820408C15Rik, Tex14, Gpatch8, Gm10406, Galc, Lrp8, Prmt5, Snap47, Jmjd4, Zfp976, Zfp366, Tmem250, Dpp6, Tk1, Chd9, Cblb, Afmid, Ttc32,
Rbm34, H2bc1, H2ac1, Commd8, Cfap298, Hsph1, 5730455P16Rik, Zbed3, Nabp2, Smarcd2, Nop14, Klhdc4, Grk4, Cyp2s1, Abl1, Ube2z, Large1, Wbp11, Perp, Bcl7c, BC049715, Zfp438, Snx1, Ocstamp, Lrig1,
Cldn34c1, Ciao2a, Syt11, Ctnnb1, Tatdn3, Rbsn, Nsl1, Cd93, Adnp, Kmt2d, Trp53rkb, Skap1, Necap1, Klf6, Gsn, Tmem33, Tank, Ahcyl1, Insr, Tmem275, Ist1, Hace1, Dynlt2a2, Dynlt2a3, Kctd5,
Zfp790, Tmem101, H2bc24, H2bc23, H2ac24, H2ac23, Zfp791, H3c15, H3c14, Fbxw2, Znrf3, Tma16, Selenov, Poglut2, Gria2, Bivm, Scn8a, Psmb2, Nme1, Snrpd3, Gucd1, Cacng2, 1700008O03Rik, Ddost, H2aj,
Zmpste24, Utp3, Usp30, Rbbp5, Mterf4, Exoc2, Ppm1b, Mrpl58, Dsp, Mtg1, Ffar4, Klf11, Gng4, Duoxa2, Duox2, Zfp644, Txnl4b, Mtrf1l, Gm3667, Gck, Dhx38, Coq5, Bend3, Usp3, Ptpra,
Tuba1b, St8sia4, Med23, Crtam, Zfp276, Vps9d1, Inppl1, Ubac2, Sult2a2, Smc5, H4c4, Fam8a1, Cnga4, Antxr1, Zfp516, Wdr25, Wars1, Ptbp3, Khdc4, Cfap20, Stxbp4, Gnpda1, Ddx56, Cox11, Asph,
9430038I01Rik, Taco1, Bmp4, Zbtb37, H4c17, Taf1a, Smg8, Plxnb2, Tcof1, H2bc6, Btbd7, Tmem267, Fabp7, Rps19bp1, Neto2, Mxi1, Birc6, Zfp560, Ulk2, Tmem242, Tbc1d7, Ptpn21, Harbi1, Eif3f, Clptm1l,
Atg13, Arhgef5, Tmem17, Phldb2, Ncam1, Fgf5, H4c11, Gzmm, Cuta, Ppp2r3a, Gm8439, Bzw1, Arid3b, Aig1, Sox5, Dus2, Ddx28, Ctcf, Cfap126, Cdc16, Spmip8, Srsf7, Gpam, Rangap1, Csrp1,
Cdc25b, Usp32, Ppp1r1a, Nhsl1, Dock5, Atl2, Zfp768, Wdr36, Sh3bgr, Psmg3, Mtfr2, Mrpl21, Mfsd8, Ighmbp2, Ifna4, Hdac2, Cftr, Cdk8, Calml3, Ankrd66, Alkbh3, Acp2, Slc45a3, Slc39a11, Rtn1,
Pcbp1, Nfe2, Lrp2bp, Cog1, Klhdc2, Pip5k1c, Msl2, H3c3, Edem3, Cplane1, Ccdc194, Ttc39a, T, Kctd2, H2bc13, H2ac13, Emb, Cds1, Atp5pd, Tmem121b, Hemk1, H4c2, Champ1, Pde1c, P2rx6,
Lrrc74b, Elp1, Ccm2, Abitram, Aatf, Gtf3c6, Dus1l, Drc2, Smad6, Lrrc8a, Taar2, Syt15, Spint3, Nudt7, Mamld1, Zbtb40, Syt14, Slc5a9, Ppp1r12b, Nrbf2, Mrpl44, Mrpl3, Mphosph10, Mcee, Gm51573,
Chd8, Acp6, Rmnd1, Nyap1, Mrps31, H2bc7, H2ac7, Dcph1, Sorbs3, Scd2, Fut10, Cipc, Cdk5rap1, Ccn1, Atxn7l2, Uap1, Smarce1, Polr1d, Pabpc4, Nid2, Lnx2, H1f3, Dmgdh, Dhrs13, Bhmt2,
Atxn2, Smco4, Rabggta, Pcid2, Fmnl3, Dpy19l3, Cul4a, Cdyl, Ccdc110, Tsc22d2, Srsf1, Ndufs3, Mrs2, Kbtbd4, Vps37a, Ints6, Gm3739, Cnot7, Tet1, Tbc1d15, Pthlh, Pcdh9, Ift140, Cramp1, Scrt1,
Poldip3, Tars2, Rpl29, Lima1, H2bc4, H2ac6, Trim44, Afg2a, Otud4, Nfkbiz, H4c12, Fra10ac1, Dedd, Cited2, Chd1l, Cdh10, Ankrd34c, Mycn, Cc2d1a, Brme1, Zfp1, Ppil3, Pcm1, Notch3, Nif3l1,
H4c8, Ccne2, Tbl1xr1, Pou6f1, H4f16, Fam110d, Ube2k, Smim14, Rab33b, Tti2, Tsc22d3, Tcte3, Nkg7, H2ac10, Frmpd3, Fdxr, Ermard, Akap11, Aasdh, Zfp609, Smarca5, Dcaf10, Btbd8, Zcwpw1, Ube4b,
H1f2, Gm2237, Sh2d5, Hsp90ab1, H3c2, B4galt3, Zcchc4, Tbccd1, Tbc1d19, Ripply1, Ndufab1, Mtmr9, Mrpl39, Katnal1, H4c9, Dnajb11, Ddx20, Bloc1s6, AY761185, Pten, Plcxd1, Park7, Nup62, Nell2, Kmt5b,
Il4i1b, Dcp1a, Atf5, Zfp523, Pigq, Pemt, Ndufs1, Eef1b2, Bco1, Spag9, Jrk, Tex29, Sphk2, Rpl18, Mapk8ip2, Foxp1, Lin28a, Cast, Abi2, Synj2, Scgb2b17, Scgb2b15, Rnf141, Ppp5c, Pde8a,
Ormdl3, H4c18, H4c1, Rubcn, Rab11fip1, H2bc15, H2ac15, Fyttd1, Cpsf6, Tmem41b, Tbc1d9, Dpep2, Ctnna1, Slc39a3, Pex3, Ift172, Gtf3c3, Ggact, Eif3e, Cstf2t, Clvs1, Adat2, Actr3, Rbck1, Mphosph8,
Zfp341, Zfp280d, Yap1, Tnrc6c, Set, Dlgap3, Nat8, Ube2d2a, Arhgef12, Ankrd55, Clcn3, Ptpn3, Kcnj4, Agap2, Tut7, Rpa2, Helt, Marchf5, Foxk2, Dhx33, Cpeb3, Trip13, Sec13, Prdx1, Ppp1r11,
Mterf1a, Mrpl12, Mkrn3, Kcnh1, Ints12, H2ac19, H2ac18, Gstcd, Golga7b, Fyco1, Dusp12, Cth, Chgb, Ccng2, Brd9, Bms1, Naa15, Mixl1, Lrba, H3c7, H2bc9, Rtbdn, Lsg1, Cadps, Agtrap,
Pdlim5, Nsfl1c, Ndufs7, Naa40, Uspl1, Fam169b, Vps37c, Maml3, H2bc8, H2ac8, H1f4, Eefsec, Zscan26, Slc10a7, Rbmxl1, H3c1, H2ax, Polr1has, Polr1h, Zfp11, Xrn1, Vmn2r19, Tph2, Mbip, Knl1,
H2bc21, H2ac21, H2ac20, Gfm1, Eif5a2, Ctsc, Pum2, Msi1, Wdr7, Trpm7, Trip12, Ndfip2, Fbxo36, H4c14, Erdr1x, Got2, Ndrg3, Enthd1, Ermardl2, H2-DMa, Brd2, Trappc9, Zfp367, Lrr1, H4c3,
Adgrv1, Borcs6, Ddx50, Ccdc125, Vamp4, Rpp14, Ppip5k2, Htd2, Gin1, Wnt3a, Cdh1, Cdx2, Fgf4
